mitotic cell cycle phase transition
Xenopus laevis, Gene Ontology annotations

The cell cycle process by which a cell commits to entering the next mitotic cell cycle phase.

Identifier: GO:0044772
Parent terms: is a cell cycle phase transition; is a mitotic cell cycle process
Child terms with annotated genes: G1/S transition of mitotic cell cycle (2); G2/M transition of mitotic cell cycle (12); exit from mitosis (10)
Aspect: biological process
Evidence codes: IEA electronic annotation

Genes annotated directly: acts upstream of or within, IEA (12):
- ccna2.L (cyclin A2 L homeolog)
- ccna2.S (cyclin A2 S homeolog)
- ccnb1.2.L (cyclin B1 gene 2 L homeolog)
- ccnb1.2.S (cyclin B1 gene 2 S homeolog)
- ccnb1.L (cyclin B1 L homeolog)
- ccnb1.S (cyclin B1 S homeolog)
- ccnb2.L (cyclin B2 L homeolog)
- ccnb2.S (cyclin B2 S homeolog)
- ccnb3.L (cyclin B3 L homeolog)
- ccnb3.S (cyclin B3 S homeolog)
- ccnd2.L (cyclin D2 L homeolog)
- ccnd2.S (cyclin D2 S homeolog)

Further genes annotated to more specific terms (23):
- ube2s.L (ubiquitin conjugating enzyme E2 S L homeolog)
- arpp19.L (cAMP regulated phosphoprotein 19kDa L homeolog)
- ppp2r2d.S (protein phosphatase 2 regulatory subunit B, delta S homeolog)
- cdk14.L (cyclin-dependent kinase 14 L homeolog)
- ensa.S (endosulfine alpha S homeolog)
- mcidas.L (multiciliate differentiation and DNA synthesis associated cell cycle protein L homeolog)
- cdk1.S (cyclin-dependent kinase 1 S homeolog)
- ube2c.L (ubiquitin conjugating enzyme E2 C L homeolog)
- notch1.L (notch 1 receptor L homeolog)
- plk1.S (polo like kinase 1 S homeolog)
- foxm1.S (forkhead box M1 S homeolog)
- ube2s.S (ubiquitin conjugating enzyme E2 S S homeolog)
- chmp7.L (charged multivesicular body protein 7 L homeolog)
- chmp4b.L (charged multivesicular body protein 4B L homeolog)
- stk10.S (serine/threonine kinase 10 S homeolog)
- mastl.L (microtubule associated serine/threonine kinase like L homeolog)
- fbxl15.L (F-box and leucine-rich repeat protein 15 L homeolog)
- cdk1.L (cyclin-dependent kinase 1 L homeolog)
- ccnd1.L (cyclin D1 L homeolog)
- skp2.L (S-phase kinase-associated protein 2, E3 ubiquitin protein ligase L homeolog)
- chmp2a.L (charged multivesicular body protein 2A L homeolog)
- spast.S (spastin S homeolog)
- arpp19.S (cAMP regulated phosphoprotein 19kDa S homeolog)
